Organism: Bos taurus
Source: Gene Ontology annotations
Aspect: cellular component
Evidence codes: IBA biological aspect of ancestor; IDA direct assay; IEA electronic annotation; ISS sequence or structural similarity

Genes annotated directly (2):
- MYOM1 (myomesin 1): is active in, IBA | located in, IDA PMID:7505783; IEA; ISS
- SMPX (small muscle protein X-linked): located in, IEA | is active in, IBA

Genes annotated directly: located in, IEA (9):
BBS5 CMYA5 LRRC39 MYOM2 MYOM3 NBR1 PPP2R5A SPTBN1 TRIM63

GO term: M band
The midline of aligned thick filaments in a sarcomere; location of specific proteins that link thick filaments. Depending on muscle type the M band consists of different numbers of M lines.
Identifier: GO:0031430
Synonyms: M disc; mesophragma
Parent terms: is a cellular anatomical structure; part of A band
